GO term: positive regulation of cardiocyte differentiation
Species: Gallus gallus
Database: Gene Ontology annotations
Description: Any process that activates or increases the frequency, rate or extent of cardiocyte differentiation.
Identifier: GO:1905209
Synonyms: positive regulation of cardiac cell differentiation; positive regulation of heart cell differentiation; up regulation of cardiac cell differentiation; up regulation of cardiocyte differentiation; up regulation of heart cell differentiation; up-regulation of cardiac cell differentiation
Parent terms: is a positive regulation of cell differentiation; is a positive regulation of multicellular organismal process; is a regulation of cardiocyte differentiation
Regulates: positively regulates cardiocyte differentiation
Child terms with annotated genes: positive regulation of cardioblast differentiation (4); positive regulation of cardiac vascular smooth muscle cell differentiation (1); positive regulation of cardiac muscle cell differentiation (3)
Aspect: biological process
Evidence codes: IEA electronic annotation

Genes annotated directly (1):
- ABI3BP (ABI family member 3 binding protein): involved in, IEA

Further genes annotated to more specific terms (8):
- MEF2C (myocyte enhancer factor 2C)
- DHX36 (DEAH-box helicase 36)
- MYOCD (myocardin)
- GPER1 (G protein-coupled estrogen receptor 1)
- TGFB2 (transforming growth factor beta 2)
- TBX5 (T-box 5)
- BMP4 (bone morphogenetic protein 4)
- NKX2-5 (NK2 homeobox 5)
